Organism: Homo sapiens
Source: Enrichr library PFOCR Pathways 2023
Set type: genes read from a pathway figure of a published paper
Resource: https://pfocr.wikipathways.org/

Genes (9):
CCL2, MSR1, MMP9, ARG1, TAP1, CCL12, NOS2, TIMP2, RECK

Gene set: PMC3342364 F2
Study: PMC3342364
